Organism: Homo sapiens
Source: miEAA, miRPathDB GO Biological process mature

microRNAs (7):
hsa-miR-100-5p hsa-miR-31-5p hsa-miR-181b-5p hsa-miR-223-3p hsa-miR-503-5p hsa-miR-18a-3p hsa-miR-1294

microRNA set: positive regulation of signal transduction by p53 class mediator
